Organism: Homo sapiens
Source: DisGeNET, all sources
Class: Finding

Score 0.1 to 0.3 (12):
FBN2 GBE1 ROR2 RAPSN RYR1 SCN5A BICD2 SETBP1 EXOSC3 PIEZO2 ASPM GLDN

Disease: Early severe fetal akinesia sequence
UMLS: C3151520
